Organism: Aspergillus nidulans FGSC A4
Source: Gene Ontology annotations
Aspect: molecular function
Evidence codes: IBA biological aspect of ancestor; IEA electronic annotation

Genes annotated directly (1):
- ANIA_01826 (MBL fold metallo-hydrolase): enables, IBA; IEA

GO term: sulfur dioxygenase activity
Catalysis of the reaction: S-sulfanylglutathione + O2 + H2O = sulfite + glutathione + 2 H+.
Identifier: GO:0050313
Synonyms: sulphur dioxygenase activity
Parent terms: is a oxidoreductase activity, acting on single donors with incorporation of molecular oxygen, incorporation of two atoms of oxygen
